Organism: Gallus gallus
Source: Gene Ontology annotations
Aspect: molecular function
Evidence codes: IEA electronic annotation

Genes annotated directly (1):
- SLC5A5 (solute carrier family 5 member 5): enables, IEA

Further genes annotated to more specific terms (15):
A0A8V0Z2H4, LOC112533511, SLC12A1, SLC12A2, SLC12A3, SLC18A2, SLC6A1, SLC6A11, SLC6A12, SLC6A13, SLC6A18, SLC6A2, SLC6A4, SLC6A6, SLC6A8

GO term: monoatomic anion:sodium symporter activity
Enables the transfer of a solute or solutes from one side of a membrane to the other according to the reaction: monoatomic anion(out) + Na+(out) = monoatomic anion(in) + Na+(in).
Identifier: GO:0015373
Parent terms: is a monoatomic anion:monoatomic cation symporter activity; is a solute:sodium symporter activity
Child terms with annotated genes: sodium:iodide symporter activity (1); sodium:chloride symporter activity (15)
